Organism: Homo sapiens
Source: MSigDB 2026.2.Hs, GO molecular function

Members (15):
- DHRS4L2 (dehydrogenase/reductase 4 like 2)
- KCNAB1 (potassium voltage-gated channel subfamily A regulatory beta subunit 1)
- DHRS4L1 (dehydrogenase/reductase 4 like 1 (pseudogene))
- DHRS7 (dehydrogenase/reductase 7)
- DCXR (dicarbonyl and L-xylulose reductase)
- AKR1C1 (aldo-keto reductase family 1 member C1)
- DHRS1 (dehydrogenase/reductase 1)
- H6PD (hexose-6-phosphate dehydrogenase/glucose 1-dehydrogenase)
- DHRS2 (dehydrogenase/reductase 2)
- CBR1 (carbonyl reductase 1)
- DHRS4 (dehydrogenase/reductase 4)
- AKR1B15 (aldo-keto reductase family 1 member B15)
- AKR1C2 (aldo-keto reductase family 1 member C2)
- CBR3 (carbonyl reductase 3)
- HSD11B1 (hydroxysteroid 11-beta dehydrogenase 1)

Set: GOMF_CARBONYL_REDUCTASE_NADPH_ACTIVITY
carbonyl reductase (NADPH) activity
Exact source: GO:0004090
